# POU3F3 (POU class 3 homeobox 3)

Organism: Homo sapiens
Source: ChEA3 tissue library, prostate
Content: genes co-expressed with the factor in samples of this tissue

Co-expressed genes (300):
RP11-459D22.1, CLDN2, PATE1, CRISP1, SEMG2, PAX2, ASTL, PAX8, SEMG1, PATE3, KLHL14, CYP4F8, NDFIP1P1, PNMT, RPL7L1P3, PALM3, AQP2, EMX2, CTB-127M13.1, MFSD2A, C3orf36, PATE2, PIK3C2G, ACSL6, RP3-342P20.2,
MUC6, KCNC3, TBX2, KCNJ16, SLCO2A1, RP1-300I2.2, RPL17P46, RP13-644M16.5, SLC26A3, SIM1, MCF2, TMEM114, PKD1L2, EDDM3A, COX6CP18, PDK4, RHOBTB2, PATE4, ANO1, AC092066.6, WWC3, HOXB8, COX5BP2, CYSLTR2, RHEX,
TRPM3, MTND2P23, STAC2, CLEC4GP1, AQP7P5, ARHGEF37, AMOT, SNAP25, KIAA1549, PIP, SLC13A2, TMEM101, ZFHX4, FAM107B, KCNQ1, DAAM2, GLIS3, TMEM132C, SLC28A3, A4GALT, APOBR, NIPA2P2, SLC2A9, CRTAC1, SPINK2,
PSMA6P2, PRLR, DUX4L50, ADGRD2, GATA3, RAB11FIP2, ENPP3, HOXB3, DEFB115, KCNJ5-AS1, CYP4F22, FAM167A, SACK1F, ARHGEF40, CPAMD8, HOXB6, RP13-39P12.2, RP11-16P20.2, NRCAM, ARMCX4, NDRG4, WNT9B, SCARA3, UNC5B, C14orf132,
ADTRP, DEFB136, RP11-351O2.2, LIPG, AVPR1B, GDF7, ARC, UNC93B8, FAM110C, CDK18, SLC5A10, GNAO1, POU5F1, NRXN3, AGGF1P8, ADAMTS5, ITGB1BP2, NAGS, SPACA6, OR7E83P, MAGI1, AC007875.2, CROCC2, HOXB4, AC018880.2,
TGFBR3, RP11-84C10.1, OR1N1, NEFM, CISH, SLC16A12, CACNB1, CH507-42P11.8, RP11-203L2.3, ABCG2, WDR86, MTCYBP23, CTC-441N14.4, BNIP3P20, RP11-571E6.4, ERBB4, RPL18AP14, KCP, KIT, SNX22, ADCYAP1R1, LPL, HLA-T, TASL, IGLVI-68,
FZD4, GPR78, RGN, RP1-145M24.1, TSPAN18, ACE, RP11-378N18.1, OBSCN, PCSK1, ZAN, BASP1P1, SALL3, RP11-758H6.1, RP11-79J24.1, CH507-42P11.1, DUXA, MTND6P2, ZNF736P8Y, AC097533.1, EIF1AXP2, RP11-385M4.3, RPL21P12, C11orf21, IVNS1ABP, RSL24D1P1,
KRT18P64, RP11-1094M14.7, TUBBP2, LCNL1, CTD-2335O3.2, DMD, RP11-480G7.3, FTH1P21, RP11-295K3.1, RHOQP2, RP11-925D8.3, RPL37P2, IL6STP1, PNRC2P1, RERG, RP11-1217F2.9, RPL7AP14, MTHFD2P2, PAICSP4, SPDYE22P, MXRA5, LGALS2, ITPR1, RETN, U91328.2,
PLXNA4, TPMTP1, KRT18P62, C1QTNF1, FTLP3, AQP4, RP11-302B13.5, RP1-102E24.1, CD300LF, POLR2KP2, CELP, NPM1P14, AC130360.7, RPL30P10, KIAA1217, RP11-927P21.6, OR10A3, FSD2, AL590762.11, AC115617.2, MTND4LP30, NACAD, NPAS4, ABC13-47656900H15.1, CAPN6,
RP11-341G2.3, TMEM74B, SERBP1P1, SLC25A52, OR7E85P, RP11-1099M24.7, ARK2C, FCGR2A, AL161905.1, CEACAM21, MRC1, ANKK1, AC037459.4, RP11-638I8.1, ERLN, RBBP7, PRDM16, TMEM229B, ANKS1A, PRSS55, RP11-403B2.3, JPH4, CTAGE9, SLCO4C1, HINT3,
FAM107A, PIP5K1B, RP11-20I23.3, IL18R1, ZNF99, TBC1D27P, SNPH, IQCN, KSR1, HLA-DOB, PXYLP1, OR6C2, ELF5, HOXD3, WDFY2, MTND5P32, FRMD3, IGHEP2, OR11H5P, ACACB, PTGS2, RP11-481A20.8, POR, DLG5, FGD2,
RP1-302D9.5, AC010522.1, EHBP1L1, MTMR7, RASL10B, ELL2P1, RP11-157L10.1, C10orf62, PRSS3P5, CTD-2343P13.1, SLC16A6P1, RP11-157G21.2, SLC51B, AC063979.1, VWA5B2, NEK8, AF228730.13, AC096553.5, PPARGC1B, RP5-875O13.7, SMARCA2, RP11-524L6.2, CIMAP1A, CLMN, MRO
